Organism: Homo sapiens
Source: Enrichr library Rare Diseases AutoRIF Gene Lists
Set type: genes associated with a disease
Resource: https://amp.pharm.mssm.edu/geneshot/

Genes (255):
ABCB11, ABO, ABR, ACADVL, ACE, ACR, ADH1B, ADH1C, ADM, AGA, AGER, AIDA, AIM2, AIP, ALDH1A1, ALDH2, ANG, APC, APOA1, APOA5, APOB, APOC2, ARC, ARPP19, ASNS,
ASXL1, ATP2C2, ATP8B1, B2M, BCL3, BCR, BID, BRCA1, BRCA2, BTK, C1R, C1S, C2, C3, C9, CAD, CASP1, CASR, CCK, CCL2, CD14, CD19, CD38, CD4, CD44,
CD86, CDC73, CDH1, CDKN1A, CDX2, CEL, CELP, CFTR, CHD6, CHIA, CIC, CIT, CLDN2, COIL, CPA1, CPA2, CPB1, CPE, CPM, CRP, CTCF, CTRB1, CTRB2, CTRC, CTSB,
CXCL16, CXCR1, CXCR6, CYLD, CYP19A1, DCLK1, DDC, DGKB, DPEP1, EFS, EGFR, EPCAM, ERO1A, ETV5, EZH2, FUT2, G6PC1, G6PD, GAL, GAN, GANAB, GAST, GEM, GGT1, GNAS,
GPIHBP1, GRP, HBA1, HBP1, HELT, HGF, HHEX, HIF1A, HMGB1, HP, HSPB1, ICAM1, ID3, IFIH1, IFNG, IGF1, IL10, IL13, IL16, IL17A, IL17C, IL17RC, IL1B, IL22, IL33R,
IL6, INS, IQSEC2, ITCH, ITK, ITM2B, ITPA, JAK2, KDR, KIN, KIT, KMT2A, KRAS, KRT8, KY, LAMC2, LDLR, LDLRAP1, LIPA, LMF1, LPL, LUM, MAK, MALL, MIF,
MIP, MKI67, MMUT, MOK, MORC4, MPO, MTOR, MUC2, MUC5B, MUC6, MYBBP1A, MYOT, NAGA, NFATC1, NFKB1, NFKBIA, NLRP3, NMS, NNT, NPR3, NRM, OLAH, PCSK9, PDX1, PI3,
PIP, PKD2, PKHD1, PNLIP, POLE, POMC, POU2F3, PPID, PRSS1, PRSS2, PRSS3, PTEN, PTGR1, PTH, PTPRN, PTS, PVR, PYCARD, RAN, REG1A, REG1B, REG3A, REG3G, REG4, RELA,
REN, RETNLB, RGS6, RHO, RIPK2, RUNX1, RYR1, RYR2, RYR3, S100A8, S100A9, SAG, SCD, SCG2, SCT, SHH, SLC25A13, SLC26A6, SLC2A1, SLC37A4, SLC7A7, SMAD3, SMS, SNAI1, SOX10,
SOX18, SOX9, SPEF2, SPINK1, SRI, SRL, SSB, STAT3, TCF3, TEC, TG, TGFB1, TIGAR, TLE5, TLR2, TLR4, TLR9, TNC, TNF, TOX, TPMT, TPO, TRIM29, TRIO, UCHL3,
ULK2, VAPB, VEGFA, VIP, ZEB1

Set: Pancreatitis pediatric
